# spinal muscular atrophy with lower extremity predominant 2B

Organism: Danio rerio
Source: Alliance of Genome Resources disease annotations
Evidence codes: IEA electronic annotation

A spinal muscular atrophy with lower extremity predominance that is characterized by decreased fetal movements and are congenital contractures consistent with arthrogryposis multiplex congenita and that has material basis in heterozygous mutation in the BICD2 gene on chromosome 9q22.

Associated genes (3):
- mt-nd6 (NADH dehydrogenase 6, mitochondrial): implicated via orthology, IEA based on MT-ND6 (Hsa)
- bicd2a (BICD cargo adaptor 2a): implicated via orthology, IEA based on BICD2 (Hsa)
- bicd2b (BICD cargo adaptor 2b): implicated via orthology, IEA based on BICD2 (Hsa)

Identifier: DOID:0070350
Synonyms: SMALED2B; spinal muscular atrophy, lower extremity-predominant, 2B, autosomal dominant; spinal muscular atrophy, lower extremity-predominant, 2B, prenatal onset, autosomal dominant; spinal muscular atrophy with lower extremity predominance 2B; spinal muscular atrophy with predominant lower extremity 2B
Parent terms: is a spinal muscular atrophy with lower extremity predominant
